Organism: Homo sapiens
Source: Probes & Drugs

Targets (6):
- AKR1B1 (aldo-keto reductase family 1 member B): biochemical pActivity 5.62
- CXCL8 (C-X-C motif chemokine ligand 8): biochemical pActivity 7.05
- GLO1 (glyoxalase I): biochemical pActivity 4.06
- HPGD (15-hydroxyprostaglandin dehydrogenase): biochemical pActivity 4.8
- PTGS1 (prostaglandin-endoperoxide synthase 1): inhibitor; biochemical pActivity 7.09; cellular pActivity 7.39
- PTGS2 (prostaglandin-endoperoxide synthase 2): inhibitor; biochemical pActivity 6.09

Compound: TOLMETIN
